GO term: folic acid metabolic process
Species: Canis lupus familiaris
Database: Gene Ontology annotations
Description: The chemical reactions and pathways involving folic acid, pteroylglutamic acid. Folic acid is widely distributed as a member of the vitamin B complex and is essential for the synthesis of purine and pyrimidines.
Identifier: GO:0046655
Synonyms: folate metabolic process; folate metabolism; folic acid metabolism; vitamin B9 metabolic process; vitamin B9 metabolism; vitamin M metabolic process
Parent terms: is a folic acid-containing compound metabolic process; is a dicarboxylic acid metabolic process
Child terms with annotated genes: folic acid catabolic process (1)
Aspect: biological process
Evidence codes: IBA biological aspect of ancestor; IEA electronic annotation

Genes annotated directly (3):
- ALDH1L2 (aldehyde dehydrogenase 1 family member L2): involved in, IEA
- MTHFD1 (methylenetetrahydrofolate dehydrogenase, cyclohydrolase and formyltetrahydrofolate synthetase 1): involved in, IEA
- MTRR (5-methyltetrahydrofolate-homocysteine methyltransferase reductase): involved in, IEA

Genes annotated directly: involved in, IBA; IEA (4):
- A0A5F4C1E3
- A0A8I3NWY7
- A0A8I3RQM2
- DHFR (dihydrofolate reductase)

Further genes annotated to more specific terms (1):
- MTHFS (methenyltetrahydrofolate synthetase)
